Gene list: hsa-miR-194-5p
Species: Homo sapiens
Database: Harmonizome dataset MiRTarBase microRNA Targets
Link: http://mirtarbase.mbc.nctu.edu.tw/php/detail.php?mirtid=MIRT006341
Set type: microRNA
Association: target gene-microRNA associations from low-throughput or high-throughput microRNA targeting studies
Measurement: association by data aggregation

Genes (21):
HBEGF TLN2 ITGA9 BMI1 AGO1 PTPN13 PTPN12 EP300 SOCS2 CDH2 IGF1R TYMS SOX5 SRCAP ELF1 RAC1 SLC16A9 DNMT3A ACVR2B H3C15 HNRNPA1
